Gene list: iron ion binding (GO:0005506)
Species: Caenorhabditis elegans
Database: WormEnrichr library GO Molecular Function AutoRIF Predicted zscore
Set type: genes predicted for the term from their co-expression with genes already linked to it

Genes (200):
AC3.5, acs-5, act-5, aldo-1, alp-1, anmt-2, aqp-11, aqp-7, asb-2, asg-2, bas-1, C05D12.3, C14H10.3, C15H9.9, C18B2.3, C18B2.5, C18D11.1, C23H3.2, C29F3.7, C31H5.6, C39H7.4, C44C10.9, C46G7.2, C49A9.9, C51E3.9,
cah-3, cah-4, cah-5, cal-5, cdo-1, ceh-18, cgr-1, clec-56, clec-57, clh-1, clik-2, col-107, col-117, col-167, cor-1, cpn-4, cpz-2, ctsa-2, ctsa-3.1, D2092.4, dbl-1, dec-7, dim-1, dlk-1, dod-19,
dod-6, dpy-31, dsc-4, ent-4, exc-15, F09B12.3, F13C5.5, F22E12.1, F29B9.8, F32A5.4, F35A5.1, F35B12.9, F38B2.4, F40A3.6, F41E6.12, F43D2.6, F44B9.2, F49E2.2, F49E2.5, F52G2.3, F53A10.2, F53B3.6, F55A11.6, fbxl-4, fkh-9,
flr-1, fos-1, gas-1, gcp-2.1, gei-15, glt-1, got-1.2, gpd-2, grd-13, gst-26, gst-28, gst-36, gyg-1, H43E16.1, haf-4, haf-9, hex-2, hsp-25, idhg-2, ifbp-1, ifc-2, ipp-5, itx-1, K02C4.5, K03B8.6,
K09A9.6, K11D9.3, K11H12.7, kin-2, kin-29, kola-1, kvs-5, lev-11, lim-9, mans-2, mca-2, mct-4, mec-5, mfsd-8.5, mlc-1, mmad-1, mua-6, mup-2, nac-3, nekl-3, nep-22, nhx-2, nkb-3, nlt-1, nrfl-1,
nspg-10, nspg-6, oat-1, pat-12, pcp-3, pept-1, pho-1, pph-1, pqn-35, ptp-4A2, ptr-12, R07E3.1, R09H10.5, ras-1, rcan-1, rcs-1, rfip-1, rga-5, saeg-1, sams-1, sdha-1, sfxn-5, slc-25A10, slc-36.2, snf-11,
snf-3, sup-1, T03G6.3, T08B1.1, T10B10.4, T10G3.3, T10H10.2, T13H5.1, T19D12.1, T23E7.2, tni-4, tnt-4, ttr-18, ttr-31, twk-18, ucr-2.1, ucr-2.2, ugt-46, ugt-48, unc-15, unc-43, unc-95, unc-96, vha-10, vha-11,
vha-12, vha-13, vha-14, vha-15, vha-16, vha-19, vha-20, vha-3, vha-5, vha-8, W05F2.4, W06A7.2, wah-1, Y43E12A.2, Y43F8B.1, Y45F10B.13, Y54F10AM.8, Y57G11A.4, Y66H1A.5, ZC412.3, zig-12, zig-9, zipt-13, ZK1321.4, zyx-1
